Organism: Homo sapiens
Source: Harmonizome dataset GO Cellular Component Annotations 2023
Set type: cellular component
Association: gene-cellular component associations from curated gene annotations
Measurement: association by literature curation

Genes (9):
SLF1 SLF2 EID3 SMC6 NSMCE4A NSMCE3 SMC5 NSMCE1 NSMCE2

Gene list: Smc5-Smc6 complex
A conserved complex that contains a heterodimer of SMC proteins (Smc5p and Smc6p, or homologs thereof) and several other proteins, and is involved in DNA repair and maintaining cell cycle arrest following DNA damage. In S. cerevisiae, this is an octameric complex called Mms21-Smc5-Smc6 complex, with at least five of its subunits conserved in fission yeast and humans. (Gene Ontology, GO_0030915)
Link: http://amigo.geneontology.org/amigo/term/GO:0030915
